Cpppaa
Caenorhabditis elegans, Alliance of Genome Resources curated wild-type expression

embryonic cell

Identifier: WBbt:0006645
Parent terms: is a embryonic cell

Genes expressed here (1):
- pal-1 (Homeobox protein pal-1): (Nematoda Life Stage, immunohistochemistry) PMID:11133155
